dimethoate
Homo sapiens, DSigDB

Evidence: PubChem bioassay activity

Targets (3):
- PRMT1 (protein arginine methyltransferase 1)
- PABPC1 (poly(A) binding protein cytoplasmic 1)
- AHR (aryl hydrocarbon receptor)
